Organism: Homo sapiens
Source: Harmonizome dataset GeneRIF Biological Term Annotations
Set type: biological term
Association: gene-biological term associations from literature-supported statements describing functions of genes
Measurement: association by literature curation

Genes (3):
ACTN4, DIABLO, ABCC10

Gene set: epothilone
Any member of the class of 16-membered macrolide natural products, or their analogues, normally containing a double bond or its epoxide at positions 12-13 and bearing hydroxy groups at positions 4 and 8, methyl groups at positions 5, 5, 7, and 9, an oxo group at position 6, and a 1-(2-substituted-1,3-thiazol-4-yl)prop-1-en-2-yl substituent at position 15. (Chemical Entities of Biological Interest Ontology, CHEBI_60831)
